Organism: Mus musculus
Source: miEAA, miRWalk GO mature

microRNAs (10):
- mmu-miR-103-3p
- mmu-miR-107-3p
- mmu-miR-146a-5p
- mmu-miR-17-5p
- mmu-miR-190a-5p
- mmu-miR-19b-3p
- mmu-miR-1a-3p
- mmu-miR-297a-5p
- mmu-miR-301b-3p
- mmu-miR-340-5p

microRNA set: GO0009612 response to mechanical stimulus
